Disease: methylmalonic aciduria and homocystinuria type cblD
Species: Homo sapiens
Database: Rat Genome Database disease ontology annotations
Description: A methylmalonic aciduria that is characterized by combined homocystinuria and methylmalonic aciduria and deficiency of MCM and MS activities.
Identifier: DOID:0050716
Synonyms: cobalamin D deficiency; MAHCD; methylmalonic acidemia and homocystinuria, CblD type; METHYLMALONIC ACIDEMIA, cblH TYPE, formerly; METHYLMALONIC ACIDEMIA WITH HOMOCYSTINURIA CBLD; METHYLMALONIC ACIDURIA, cblH TYPE, formerly
Parent terms: is a Methylmalonic Aciduria and Homocystinuria
Evidence codes: EXP inferred from experiment; IAGP association of genotype and phenotype

Genes annotated directly (2):
- MMADHC (metabolism of cobalamin associated D): EXP from CTD; IAGP from ClinVar; IAGP from OMIM; 8 more
- TSEN54 (tRNA splicing endonuclease subunit 54): IAGP from ClinVar PMID:18711368
